sensory perception of smell
Rattus norvegicus, Gene Ontology annotations

The series of events required for an organism to receive an olfactory stimulus, convert it to a molecular signal, and recognize and characterize the signal. Olfaction involves the detection of chemical composition of an organism's ambient medium by chemoreceptors. This is a neurological process.

Identifier: GO:0007608
Synonyms: olfaction; scent perception; sense of smell; smell perception
Parent terms: is a sensory perception of chemical stimulus
Child terms with annotated genes: detection of chemical stimulus involved in sensory perception of smell (1273)
Aspect: biological process
Further genes annotated only to more specific terms: 1005
Evidence codes: IBA biological aspect of ancestor; IEA electronic annotation; ISO sequence orthology; ISS sequence or structural similarity

Genes annotated directly (13):
- Adcy3 (adenylate cyclase 3): acts upstream of or within, ISO | involved in, ISO
- Ano9 (anoctamin 9): involved in, IEA; ISO
- Cngb1 (cyclic nucleotide gated channel subunit beta 1): acts upstream of or within, ISS; ISO
- Gfy (golgi-associated, olfactory signaling regulator): acts upstream of or within, ISO | involved in, IEA; ISO
- LOC120101703 (vomeromodulin-like): involved in, IEA
- Nxnl2 (nucleoredoxin-like 2): acts upstream of or within, ISO | involved in, IBA
- Omp (olfactory marker protein): acts upstream of or within, ISO | involved in, IEA; IBA
- Or5an6 (olfactory receptor family 5 subfamily AN member 6): involved in, IEA
- Ric8b (RIC8 guanine nucleotide exchange factor B): involved in, ISS; ISO
- Rplp1l3 (ribosomal protein lateral stalk subunit P1 like 3): involved in, IEA
- Slc24a4 (solute carrier family 24 member 4): involved in, IBA; IEA; ISO
- Syt10 (synaptotagmin 10): involved in, ISS; ISO
- Ubr3 (ubiquitin protein ligase E3 component n-recognin 3): involved in, IEA; ISO

Genes annotated directly: involved in, ISO (4):
- B2m (beta-2 microglobulin)
- Or10j5 (olfactory receptor family 10 subfamily J member 5)
- Best2 (bestrophin 2)
- Gucy2d (guanylate cyclase 2D)

Genes annotated directly: acts upstream of or within, ISO (16):
B3gnt2, Bbs1, Bbs4, Cnga2, Cnga4, Dmxl2, Drd2, Fzd2, Gjb4, Gnal, Mkks, Nav2, Pde1c, Pde4a, Slc6a3, Ttc8

Genes annotated directly: involved in, IBA (263):
Or9g19, Or5ac25, Or9i13, Or8g50, Or5ap2, Or8c16, Or5p78, Or5m8, Or8d6, Or6b6, Or5ac21, Or5a1, Or10v1, Or8h7b, Or5b114, Or5ak22, Or8k20, Or5g24, Or14j15, Or8h10c, Or14j3b, Or8b52, Or5ac23b, Or5p5b, Or5b116b,
Or5w14, Or5w17, Or5g9, Or5p5, Or5p59, Or5af1c, Or8b54c, Or9g4, Or5p66b, Or9q2, Or8c15b, Or5bs2, Or8k32, Or5d18, Or8k16b, Or5l14b, Or8b43, Or8c10, Or10w3, Or8b39, Or10p22, Or5ar1, Or8g51, Or13a27d, Or5b99,
Or5an9, Or5k8, Or8j3b, Or8u10, Or5t9b, Or8b51, Or8k40, Or5b104b, Or9k2, Or5bb12, Or5b12b, Or5p80, Or5bh3, Or14n1, Or10q12, Or5p1, Or5t9, Or5p6b, Or10p1l1, Or14c43, Or8b9, Or5g28, Or8k16, Or5a21, Or5p66,
Or5w1, Or5j1, Or5k15, Or9r3, ENSRNOG00000069156, Or5p68, Or14a257, Or8c17, Or5w19, Or8g28, Or9i14, Or5an1b, LOC102554388, Or8b54b, Or14a257c, Or8b51b, Or5d37, Or5h17c, Or8b53, Or5aq1, Olr1271, Or5b17, Or9i1b, Or5m11, Or14a260,
Or9m1b, Or5p78c, Or5b96, Or8k24, Or5ak4, Or9s14b, Or5g25, Or5p52, Or14j3d, Or12d14, Olr1869, Or8g20e, Or14j5e, Or9e1b, Or5w20, Or8u9, Olr271-ps1, Or5m3, Or5aq7, Or5p6, Or8k33, Or8b12c, Or8k30b, Or12d14c, Or14a257b,
Or5g27, Or8a1b, Or5d41, Or5b123b, Or5t16, Or5ac15, Or8k25, Or5d35, Or5be3, Or5t18, Or8g36b, Or5ak24, Or8u3, Olr1088, Or5p58, Or5h27, Or12d14b, Or8k39, Or10g6, Or5w13b, Olr551, Or8b3, Or8b57, Or8b47, Or5d45,
Olr1198, Or8b56, Or5p72, Or14j3e, Or5aq7b, Olfr1177, Or5aq1d, Or5al1, Or14p1, Or5al7, LOC103691839, Or5t7, Or13a26, Or5w16, Or5b104, Or8c10b, Or5p76b, Or8c19, Or5i1, Or14a257d, Or8k22, Or5g29, Or8g34b, Olfr1350, Or5w8,
Or8g52b, Or3a1, Or6b3, Or8g4, Or5h27b, Or8b37, Or8h10b, ENSRNOG00000066602, Or8c18, Or5m10b, Or5as1, Or5af1, Or9r3c, Or9q1, Or13a18, Or5p69b, Or8a1, Or8b35, Or5p60d, Or8b56g, Or8k27, Or5w13, Or13l2, Or8k1, Or8b1b,
Or5p69, Olr440, Or8g24, Or5g27b, Or5w11, Or5w15, Or8b3c, Or8g50b, Or5l13, Or5m10, Or9m1l1, Or5aq1b, Or8d4, Or5k16, Or5b24, Or5ae1, Or5p4, Or8g18c, Or9s14, Or5b107, Or8w1, Or5b95l1, Or9e1, Or8u8, Or8j3,
Or5p79, LOC102555599, Or5al5b, Or8i2, Or8g2, Or5d14l1, Or8b42, Or5c1, Or8c11, Or5p60c, Or5ac22, Or5p81, Or14c39, Or5aq6, Or5w12, Or9r3b, Or8g21, ENSRNOG00000066038, Or8w1b, Or8b101d, Or9i2, Or8g34, Or14j10b, Or8g23, Or14j6,
Or14c39b, Or8b101, Or8g37, Or5b100, Or5w22, Or8g17d, Or13a18b, Or5af1b, Or5p53, Or8g36c, Or9g10, Or5m9, Or8g37b
